Disease: hereditary spastic paraplegia 30A
Species: Mus musculus
Database: Alliance of Genome Resources disease annotations
Description: A hereditary spastic paraplegia 30 that has material basis in heterozygous mutation in the KIF1A gene on chromosome 2q37.
Identifier: DOID:0070647
Synonyms: autosomal dominant spastic paraplegia 30; autosomal dominant spastic paraplegia 30A; spastic paraplegia 30A; SPG30A
Parent terms: is a autosomal dominant disease; is a hereditary spastic paraplegia 30
Evidence codes: IEA electronic annotation

Associated genes (1):
- Kif1a (kinesin family member 1A): implicated via orthology, IEA based on KIF1A (Hsa)
